microRNA set: SLC30A9
Species: Homo sapiens
Database: miEAA, miRTarBase mature

microRNAs (9):
- hsa-miR-6740-3p
- hsa-miR-6088
- hsa-miR-545-5p
- hsa-miR-1298-5p
- hsa-miR-222-5p
- hsa-miR-4770
- hsa-miR-342-3p
- hsa-miR-4708-5p
- hsa-miR-143-3p
